Organism: Homo sapiens
Source: miEAA, GO Annotations indirect mature

microRNAs (46):
hsa-miR-1-3p, hsa-miR-1244, hsa-miR-126-5p, hsa-miR-1276, hsa-miR-200b-3p, hsa-miR-200c-3p, hsa-miR-21-5p, hsa-miR-221-5p, hsa-miR-3128, hsa-miR-335-5p, hsa-miR-3606-3p, hsa-miR-369-3p, hsa-miR-374a-5p, hsa-miR-374b-5p, hsa-miR-4252, hsa-miR-429, hsa-miR-4470, hsa-miR-4480, hsa-miR-451a, hsa-miR-4698, hsa-miR-4793-3p, hsa-miR-4795-3p, hsa-miR-508-5p, hsa-miR-513a-3p, hsa-miR-513c-3p,
hsa-miR-548aj-5p, hsa-miR-548e-5p, hsa-miR-548f-5p, hsa-miR-548g-5p, hsa-miR-548x-5p, hsa-miR-5692b, hsa-miR-5692c, hsa-miR-5697, hsa-miR-574-5p, hsa-miR-607, hsa-miR-6512-3p, hsa-miR-6720-5p, hsa-miR-6818-5p, hsa-miR-6849-3p, hsa-miR-6867-5p, hsa-miR-766-3p, hsa-miR-7703, hsa-miR-8063, hsa-miR-8073, hsa-miR-8084, hsa-miR-944

microRNA set: regulation of systemic arterial blood pressure by vasopressin (GO:0001992)
